intestine lamina propria
Mus musculus, Alliance of Genome Resources curated wild-type expression

Identifier: EMAPA:36695
Parent terms: is a alimentary system lamina propria; part of intestine mucosa
Child terms with annotated genes: small intestine lamina propria (16); large intestine lamina propria (2)
Aspect: anatomical structure

Genes expressed here (7):
- Acta2 (actin alpha 2, smooth muscle, aorta): (TS25, immunohistochemistry) PMID:26057579
- Foxf1 (forkhead box F1): (TS28, knock-in reporter) PMID:12711542
- Tgm2 (transglutaminase 2, C polypeptide): (TS26, immunohistochemistry) PMID:23896968; (TS24, immunohistochemistry) PMID:23896968; 1 more
- Adcy3 (adenylate cyclase 3): (TS25, immunohistochemistry) PMID:28122017; (TS23, immunohistochemistry) PMID:28122017
- Itga4 (integrin alpha 4): (TS28, immunohistochemistry) PMID:7526952
- Edn1 (endothelin 1): (TS26, RNA in situ) PMID:8575440
- Nusap1 (nucleolar and spindle associated protein 1): (TS28, immunohistochemistry) PMID:20807801

Further genes annotated to more specific terms (18):
Jag1 Notch3 Adgre1 Fn1 Gsn Hnf4g Vsir Mrc1 Zeb1 Adamts15 Trpv1 Aldh1a3 Tnc Axl Dll4 Mfng Lfng Jag2
